Organism: Homo sapiens
Source: Harmonizome dataset HMDB Metabolites of Enzymes
Set type: metabolite
Association: protein-metabolite associations by manual literature curation
Measurement: association by literature curation

Genes (14):
- ADAMTS1 (ADAM metallopeptidase with thrombospondin type 1 motif 1)
- ADGRE5 (adhesion G protein-coupled receptor E5)
- ARSB (arylsulfatase B)
- B3GALT6 (beta-1,3-galactosyltransferase 6)
- B3GAT3 (beta-1,3-glucuronyltransferase 3)
- B4GALNT3 (beta-1,4-N-acetyl-galactosaminyltransferase 3)
- CHST11 (carbohydrate sulfotransferase 11)
- CHST12 (carbohydrate sulfotransferase 12)
- CHST13 (carbohydrate sulfotransferase 13)
- CHST15 (carbohydrate sulfotransferase 15)
- CHST3 (carbohydrate sulfotransferase 3)
- CHST7 (carbohydrate sulfotransferase 7)
- DSE (dermatan sulfate epimerase)
- NCAN (neurocan)

Gene list: Chondroitin
A mucopolysaccharide composed of repeating beta-D-glucopyranuronosyl-(1->3)-beta-D-N-acetylgalactosaminyl units. (Chemical Entities of Biological Interest Ontology, CHEBI_16137)
Link: http://www.hmdb.ca/metabolites/HMDB00629
